ventral lateral subperineurial glial cell
Drosophila melanogaster, Alliance of Genome Resources curated wild-type expression

Surface-associated, subperineurial glial cell located on the lateral surface of the embryonic/larval ventral nerve cord, and is located ventral to the dorsal lateral subperineurial glial cell. It lies at about 30% along the ventro-dorsal axis, and occasionally there are two of these cells per neuromere. It develops from the NB5-6 neuroblast (Beckervordersandforth et al., 2008).

Identifier: FBbt:00001288
Synonyms: VL-SPG
Parent terms: is a embryonic/larval CNS subperineurial glial cell; is a ectodermal derivative; part of larval ventral nerve cord

Genes expressed here (13):
- Nagk (N-acetylglucosamine kinase): (embryonic stage 15, RNA in situ) PMID:18296030; (dorsal closure stage, RNA in situ) PMID:18296030; 5 more
- ftz (fushi tarazu): (embryonic stage 15, in situ reporter) PMID:18296030; (embryonic stage 9, in situ reporter) PMID:18296030; 11 more
- moody (moody): (embryonic stage 16, RNA in situ) PMID:18296030; (embryonic stage 14, RNA in situ) PMID:18296030; 2 more
- pain (painless): (embryonic stage 15, RNA in situ) PMID:18296030; (embryonic stage 14, RNA in situ) PMID:18296030; 1 more
- NimC4 (Nimrod C4): (embryonic stage 15, RNA in situ) PMID:18296030; (dorsal closure stage, RNA in situ) PMID:18296030; 5 more
- zfh1 (Zn finger homeodomain 1): (embryonic stage 15, immunohistochemistry) PMID:18296030; (embryonic stage 13, immunohistochemistry) PMID:18296030; 2 more
- CG3168 (uncharacterized protein): (embryonic stage 14, RNA in situ) PMID:18296030; (embryonic stage 15, RNA in situ) PMID:18296030; 1 more
- Gabat (gamma-aminobutyric acid transaminase): (embryonic stage 14, RNA in situ) PMID:18296030; (embryonic stage 16, RNA in situ) PMID:18296030; 2 more
- Ntan1 (N-terminal amidohydrolase 1): (embryonic stage 16, in situ reporter) PMID:18296030; (embryonic stage 15, in situ reporter) PMID:18296030; 1 more
- svp (seven up): (embryonic stage 14, in situ reporter) PMID:18296030; (embryonic stage 15, in situ reporter) PMID:18296030; 2 more
- fabp (fatty acid binding protein): (embryonic stage 16, RNA in situ) PMID:18296030; (embryonic stage 15, RNA in situ) PMID:18296030; 5 more
- wg (wingless): (embryonic stage 13, in situ reporter) PMID:18296030; (embryonic stage 14, in situ reporter) PMID:18296030; 2 more
- CG5080 (uncharacterized protein): (dorsal closure stage, RNA in situ) PMID:18296030; (embryonic stage 13, RNA in situ) PMID:18296030; 5 more
